# PS(20:3(8Z,11Z,14Z)/18:3(9Z,12Z,15Z))

Organism: Homo sapiens
Source: Harmonizome dataset HMDB Metabolites of Enzymes
Set type: metabolite
Association: protein-metabolite associations by manual literature curation
Measurement: association by literature curation

Genes (39):
ATP8A1, PLCD3, PTDSS1, SERINC5, MFGE8, SMPD3, ATRX, SCIN, PRKCA, CAVIN3, PTDSS2, PIK3C2A, SCARB1, CAVIN2, PLSCR1, PLSCR4, PLA1A, SERINC4, TRIP10, INPPL1, ANXA9, DGKA, SMPD4, DGKD, SERINC1,
DGKB, CPNE1, PLA2G10, PLSCR5, MOGAT2, PISD, CPNE6, FNBP1L, DGKG, PLSCR2, CXCL16, JMJD6, PLSCR3, FNBP1

Link: http://www.hmdb.ca/metabolites/HMDB12425
